Set: b cell differentiation
Species: Homo sapiens
Database: Harmonizome dataset GO Biological Process Annotations 2015
Description: The process in which a precursor cell type acquires the specialized features of a B cell. A B cell is a lymphocyte of B lineage with the phenotype CD19-positive and capable of B cell mediated immunity. (Gene Ontology, GO_0030183)
Link: http://amigo.geneontology.org/amigo/term/GO:0030183
Set type: biological process

Genes (78):
- IFNW1 (interferon omega 1)
- SP3 (Sp3 transcription factor)
- ITGA4 (integrin subunit alpha 4)
- DCAF1 (DDB1 and CUL4 associated factor 1)
- IFNA14 (interferon alpha 14)
- IFNA21 (interferon alpha 21)
- VCAM1 (vascular cell adhesion molecule 1)
- IFNA8 (interferon alpha 8)
- LYL1 (LYL1 basic helix-loop-helix family member)
- TPD52 (tumor protein D52)
- LRRC8A (leucine rich repeat containing 8 VRAC subunit A)
- IL4 (interleukin 4)
- ADA (adenosine deaminase)
- POU2F2 (POU class 2 homeobox 2)
- HDAC4 (histone deacetylase 4)
- CEBPG (CCAAT enhancer binding protein gamma)
- LGALS8 (galectin 8)
- KLF6 (KLF transcription factor 6)
- AICDA (activation induced cytidine deaminase)
- PLCG2 (phospholipase C gamma 2)
- GPR183 (G protein-coupled receptor 183)
- RAG2 (recombination activating 2)
- PIK3R1 (phosphoinositide-3-kinase regulatory subunit 1)
- ITFG2 (integrin alpha FG-GAP repeat containing 2)
- ONECUT1 (one cut homeobox 1)
- RBPJ (recombination signal binding protein for immunoglobulin kappa J region)
- IKZF1 (IKAROS family zinc finger 1)
- FZD9 (frizzled class receptor 9)
- IFNA6 (interferon alpha 6)
- NTRK1 (neurotrophic receptor tyrosine kinase 1)
- IFNB1 (interferon beta 1)
- HDAC5 (histone deacetylase 5)
- IFNA4 (interferon alpha 4)
- PTPN2 (protein tyrosine phosphatase non-receptor type 2)
- NHEJ1 (non-homologous end joining factor 1)
- MYB (MYB proto-oncogene, transcription factor)
- NKX2-3 (NK2 homeobox 3)
- CLCF1 (cardiotrophin like cytokine factor 1)
- BCL11A (BCL11 transcription factor A)
- ABL1 (ABL proto-oncogene 1, non-receptor tyrosine kinase)
- HHEX (hematopoietically expressed homeobox)
- IL11 (interleukin 11)
- BLNK (B cell linker)
- FLT3 (fms related receptor tyrosine kinase 3)
- CR2 (complement C3d receptor 2)
- CD79A (CD79a molecule)
- TCF3 (transcription factor 3)
- PLCL2 (phospholipase C like 2)
- FNIP1 (folliculin interacting protein 1)
- DCLRE1C (DNA cross-link repair 1C)
- CMTM7 (CKLF like MARVEL transmembrane domain containing 7)
- IFNA5 (interferon alpha 5)
- PTK2B (protein tyrosine kinase 2 beta)
- JAK3 (Janus kinase 3)
- MALT1 (MALT1 paracaspase)
- ZBTB1 (zinc finger and BTB domain containing 1)
- IFNA16 (interferon alpha 16)
- BCL6 (BCL6 transcription repressor)
- MSH2 (mutS homolog 2)
- LGALS1 (galectin 1)
- NFAM1 (NFAT activating protein with ITAM motif 1)
- ATP11C (ATPase phospholipid transporting 11C (ATP11C blood group))
- HDAC9 (histone deacetylase 9)
- BCL3 (BCL3 transcription coactivator)
- ADAM17 (ADAM metallopeptidase domain 17)
- CD40LG (CD40 ligand)
- POU1F1 (POU class 1 homeobox 1)
- GIMAP1 (GTPase, IMAP family member 1)
- IL10 (interleukin 10)
- KIT (KIT proto-oncogene, receptor tyrosine kinase)
- IFNK (interferon kappa)
- IFNA7 (interferon alpha 7)
- RAG1 (recombination activating 1)
- IFNA10 (interferon alpha 10)
- ITGB1 (integrin subunit beta 1)
- IFNE (interferon epsilon)
- IFNA17 (interferon alpha 17)
- POLM (DNA polymerase mu)
